# pyridoxine metabolic process

Organism: Aspergillus nidulans FGSC A4
Source: Gene Ontology annotations
Aspect: biological process
Evidence codes: IBA biological aspect of ancestor; IEA electronic annotation

The chemical reactions and pathways involving pyridoxine, 2-methyl-3-hydroxy-4,5-bis(hydroxymethyl)pyridine, one of the vitamin B6 compounds. Pyridoxal, pyridoxamine and pyridoxine are collectively known as vitamin B6, and are efficiently converted to the biologically active form of vitamin B6, pyridoxal phosphate.

Genes annotated directly (1):
- ANIA_06141 (putative pyridoxal 5'-phosphate synthase pyroB): involved in, IBA; IEA

Further genes annotated to more specific terms (3):
ANIA_02440, ANIA_10290, pyroA

Identifier: GO:0008614
Synonyms: pyridoxine metabolism
Parent terms: is a vitamin B6 metabolic process
Child terms with annotated genes: pyridoxine biosynthetic process (4)
